Organism: Sus scrofa
Source: Gene Ontology annotations
Aspect: biological process
Evidence codes: IBA biological aspect of ancestor; IEA electronic annotation

Genes annotated directly (1):
- THAP9 (THAP domain containing 9): involved in, IBA; IEA

Genes annotated directly: involved in, IEA (5):
A0A8W4FNM3 F8S321 SCAND3 GIN1 A0A5G2RLT5

Further genes annotated to more specific terms (1):
- PGBD5 (piggyBac transposable element derived 5)

GO term: DNA transposition
A type of transposition in which a transposable element (transposon) is moved to another part of a genome, either by a cut-and-paste mechanism or a replicative mechanism.
Identifier: GO:0006313
Synonyms: Class II transposition; transposition, DNA-mediated
Parent terms: is a DNA recombination; is a transposition
Child terms with annotated genes: non-replicative DNA transposition (1)
